# NOBOX (NOBOX oogenesis homeobox)

Organism: Homo sapiens
Source: ChEA3 tissue library, other lower GI
Content: genes co-expressed with the factor in samples of this tissue

Co-expressed genes (300):
RP11-265G8.3, RP11-379I19.2, RPL31P20, BEND4, RPL21P50, CTD-2210A23.1, RP11-575G13.3, NPSR1, PGK2, RAF1P1, AC016909.2, AC000111.4, NRSN1, RP11-670N15.2, CRIPTOP1, RP5-1092L12.2, RP11-820K3.4, RP11-30H9.1, TMEM207, NCAPD2P1, RP11-112L18.1, RPL21P109, TENM1, NANOGP4, MUSK,
THUMPD3P1, RP11-526I8.2, RBM22P5, RP11-165N19.2, RP11-97F8.1, TCEA1P3, ZNF354B, GEMIN8P3, SHISA3, SNRPCP14, BMP5, AC000111.5, RP1-95L4.2, NELL1, AC006499.2, NEUROD6, IFNK, HMGB3P16, TRBV29OR9-2, TFEC, H4C1, PWWP2AP1, RP11-509P12.1, HTR7, NBAS,
NLRP14, HMGN1P20, WDR74, RP11-346C16.6, PNPT1P1, CAMK4, NENFP3, AC006499.5, MED12L, SOFU1, FAT1, OLFM3, MRPS33P2, AC006499.1, RP11-529O20.2, GPR143YP, HHIP, RP11-95P9.1, CHCHD3P2, RP11-241M13.2, SOX6, AFM, GAB1, MTND1P33, ATP8A1,
NPM1P50, ADGRL3, LY75-CD302, CPS1, RP11-107E21.1, MACC1, GPC6, PRKG2, MTND1P6, SGCD, RP1-232L24.5, TEK, RP11-362B23.1, RP11-407N17.3, NCOA1, RRAGD, CCDC68, GLS, MRPL22P1, AC104389.1, PPEF2, RP1-161N10.1, LIFR, OR2AT4, DENND5B,
NANOGP6, RPS3AP39, GMFBP1, C3orf22, APC, RP11-466H18.1, FAM47A, GUCY1A1, NCR3LG1, DACH1, RP5-837I24.5, FLRT3, NELL2, AP001187.11, MTRNR2L11, MAB21L3, STAB2, CFL1P5, FMO6P, OR2AT2P, GLRX5, RP11-368M16.6, HDAC1P1, CILK1, RFX6,
ZNF91, FAM8A4P, GAPDHP39, TRIM24, CACNA1E, SNRPEP9, FSTL5, PIEZO2, ANKRD50, AC016292.3, ADGRB3, RP11-299A16.1, COL6A5, PGBD4P6, SCAPER, PDE3A, PPIAP7, ZNF189, LPGAT1, PCNX1, RP11-324F21.1, ARHGAP15, FAM135A, RP11-174F8.1, RP11-427P5.2,
IGF2BP3, ZNF160, ADGRG4, PLXDC2, SLC5A12, RPS20P31, CUBN, COL10A1, SULT1C2, ZEB2, REEP1, NR3C1, CNOT7P1, SPOCK3, RP1-172B20.6, NDUFB8P1, SLC2A2, NME1P1, SVEP1, MTRNR2L6, PPP1R3C, CHRM3, ANK2, SHISA2, CASK,
ADD3, SLC35D1, ALS2, KATNBL1P5, CPVL, H4C6, ROBO2, OR52P2P, GULOP, PHF3, ARSDP1, GDPD4, ENTPD7, RP11-641C17.1, COL6A6, TRHDE, ARHGAP5, ACVR1C, CCDC70, MTRNR2L8, N4BP2, AGXT2, ZNF317P1, OGN, ZNF587B,
LRRTM2, HSBP1P1, LYVE1, NEDD4L, RBMS3, LCOR, PTCH2, PCSK5, C5, RP11-471L13.3, SLITRK4, CCND2, ZFYVE26, VPS13A, CTD-2146O16.1, RP11-690D19.4, TTC39B, SNRPCP10, CCSER1, RP11-188P8.3, EDDM3CP, CTC-512J12.6, SETD2, RSPO2, RP11-507F16.1,
APOB, DOCK9, CNOT1, RPL39P26, TET1, EML4, ARFGEF2, COL14A1, BMP2K, LRBA, USP24, RYR2, OR13C7, COBLL1, ZNF460, PDK3, GAPDHP36, SNRPCP19, RAB3D, SYCP3, BLTP1, IGF2BP1, PTPRK, KLHL13, RP11-159K7.1,
NFATC2, MPDZ, AC006499.3, DMXL1, SEMA3D, RELN, PRR14L, AC011330.5, H4C4, RP3-384D21.2, LRPPRC, PHACTR2, DACH2, HIVEP1, AF121897.4, UGT8, RP11-641C17.4, ZZZ3, PROX1, EXOC2, SH3GL3, NEGR1, MAGI3, NEU3, RPL7L1P2,
MIA2, B3GALT2, CNTNAP4, AKAP9, RP11-536C10.3, H2AC21, ZBED6, EIF4B, RP11-572P18.1, FAM13A, RALYL, RMND5A, FSIP2, HYDIN2, CEP350, RP11-263C24.3, CDK6, CLCN5, ADGRL2, NPM1P41, NDUFA8P1, RP11-641C17.3, RP11-71C5.2, PAH, SMLR1
